Organism: Mus musculus
Source: miEAA, GO Annotations indirect mature

microRNAs (41):
mmu-miR-466q, mmu-miR-335-3p, mmu-miR-344d-3p, mmu-miR-669e-5p, mmu-miR-466b-3p, mmu-miR-669c-3p, mmu-miR-183-5p, mmu-miR-448-3p, mmu-miR-344e-3p, mmu-miR-362-3p, mmu-miR-19a-3p, mmu-miR-1192, mmu-miR-466k, mmu-miR-493-3p, mmu-miR-329-3p, mmu-miR-223-3p, mmu-miR-495-3p, mmu-miR-30e-5p, mmu-miR-153-3p, mmu-miR-26a-5p, mmu-miR-3076-5p, mmu-miR-297a-5p, mmu-miR-146a-5p, mmu-miR-9-5p, mmu-miR-544-5p,
mmu-miR-466p-3p, mmu-miR-669b-5p, mmu-miR-466f-3p, mmu-miR-410-3p, mmu-miR-3059-5p, mmu-miR-669j, mmu-miR-466c-3p, mmu-miR-181a-5p, mmu-miR-7b-5p, mmu-miR-466l-5p, mmu-miR-466d-5p, mmu-miR-467f, mmu-miR-409-3p, mmu-miR-324-3p, mmu-miR-669i, mmu-miR-466i-5p

microRNA set: planar cell polarity pathway involved in neural tube closure (GO:0090179)
